# oculocutaneous albinism type IV

Organism: Xenopus tropicalis
Source: Alliance of Genome Resources disease annotations
Evidence codes: IEA electronic annotation

An oculocutaneous albinism that has material basis in an autosomal recessive mutation of the SLC45A2 gene on chromosome 5p13.2.

Associated genes (1):
- slc45a2 (solute carrier family 45 member 2): implicated via orthology, IEA based on SLC45A2 (Hsa)

Identifier: DOID:0070098
Synonyms: OCA4; oculocutaneous albinism type 4
Parent terms: is a Nonsyndromic Oculocutaneous Albinism
